Organism: Homo sapiens
Source: ChEA3 tissue library, all tissues
Content: genes co-expressed with the factor in samples of this tissue

Co-expressed genes (300):
N4BP3, KRT8, KLK5, ATP6V1B1, BCAS3, SEC61G, SACK1H, SULF2, SEMA4C, AP1M2, KRT18, MIMS3P, ZNF217, CDH1, BCL9L, CDC42BPG, NHERF1, EEF1A2, SSH3, LSR, NCOA3, SMARCD2, GATA3, VGLL1, JUP,
G6PD, CYB561, CX3CL1, RAB25, NHSL3, ESRP2, HOXC13, RHOD, EFHD1, PPDPF, CACNG4, EPN3, IRS1, GIPC1, PIEZO1, CLDN3, TBC1D9, ALDH3B2, NOTCH3, RP11-91K8.4, PTPRF, RBBP8NL, DDR1, CLDN4, PROM2,
STARD10, GREP1, KRT19, EPHB4, ANXA9, SPINT1, INCA1, AKT1, FXYD3, ELMO3, TRIM37, ZBTB42, MIR9-1HG, LLGL2, PKP3, MYH14, KRT80, CRABP2, PRSS8, LDOC1, RAB1B, SH3GLB2, TNRC18, TACSTD2, RPS26P4,
SYTL2, CERS2, AZGP1, SULT2B1, HSPB1, JAG2, PTPA, GRHL2, LAD1, SLC39A6, USP32, VOPP1, AP1S1, PRSS22, CLDN7, APH1A, TARDBPP1, S100A14, SLC2A4RG, PSMD6, IQANK1, SYT12, TFF1, CAMSAP3, RTN4RL1,
WNT6, RHOV, EPHB3, GNB2, NPEPL1, BCAM, RPS6KB1, SLC44A2, SEMA3F, GRINA, MAB21L4, HID1, RIPPLY3, THEM6, CELSR1, RNF223, TMPRSS13, BARX2, CASKIN2, VTCN1, CAPN1, DBNDD1, IRX5, CLPTM1, SCRIB,
PCNX3, GJB5, IRF6, OBP2B, PIK3R2, CELSR2, STAC2, TFCP2L1, CEP170B, SPATA22, TRPM5, ULK1, RAD51AP2, CPT1A, PLXNB2, CENPB, HEATR6, SPR, PATE1, CITED4, CCN5, FOXP4, TRIM29, RXRA, RARG,
TJP3, SLC9A1, SPINT2, TOPAZ1, RP11-295K3.1, TEX19, PLEKHN1, KCNK15, ARHGEF16, ATP6AP1, ADAM15, RAI1, CAPNS1, CH507-9B2.4, POU2F3, CNNM4, BCAP31, CNOT12, SYCP1, GAA, NDUFB5P1, INTS1, KRT8P18, ST14, TMEM132A,
P2RY2, CORO1B, SF3B4, LYPD3, ADRA2C, TTC39A, CDH3, NACC1, ERGIC3, ERF, SEC16A, BMP7, AKT1S1, SHB, MIR1199, UPF1, INPPL1, ZNF687, IRAK1, ATP6V0A4, TLE2, HRCT1, ABCA12, IRX3, PPP1R13L,
APPBP2, HAUS6P2, WWC1, GJD3, GREB1, DYNC2I2, PRPF6, KREMEN2, RP11-40A7.2, LMX1B, BICDL2, TINCR, LRP5, CASP14, TBX2, RMND5B, MAGEA6, NECTIN1, CXADRP2, KRT19P1, NECTIN2, TMC4, TMEM63B, PLEKHA6, UBE2Z,
EPS8L2, ARHGAP35, RIBC2, SREBF1, TBC1D9B, EPS8L1, MAPKAPK2, ACTN4, HDGF, PPM1G, GAS2L1, XBP1, BCAR1, OBSL1, DMRTB1, LRP10, IPO4, COL17A1, SLC5A6, CSDE1, SLC25A10, ELF3, SLC12A1, SACK1B, SLC10A3,
RP11-632K20.6, ARHGEF5, ZCWPW1, ENSA, MEPCE, MMP10, MAJIN, NCOR2, PWWP2B, PRR12, UMOD, PRKCSH, AQP2, MRPL4, PACSIN3, CIC, CRACR2B, SDC1, CNKSR1, PLXNA3, EIF3C, DSP, SOX13, ARHGEF37, PPP1R16A,
FDCSP, PHLDA3, SART1, SYCE1, MARK2, CLCA2, MLPH, CLTB, VAV2, CLUH, CDC42EP4, S100A16, MYO5C, KCNJ1, AGRN, LANCL2, RNF212B, TRPS1, ANO1, MYO5B, SLC52A2, MCCC2, ARHGAP39, KDM2A, IRX2-DT

Transcription factor: FOXI1 (forkhead box I1)
